tolfenamic acid BOSS
Homo sapiens, Enrichr library DSigDB

Set type: genes related to a drug: targets, kinase assay hits, perturbation signatures and literature links
Resource: http://tanlab.ucdenver.edu/DSigDB/DSigDBv1.0/

Genes (20):
- GFER (growth factor, augmenter of liver regeneration)
- NR3C1 (nuclear receptor subfamily 3 group C member 1)
- NFE2L2 (NFE2 like bZIP transcription factor 2)
- ELF3 (E74 like ETS transcription factor 3)
- PLA2G1B (phospholipase A2 group IB)
- GNAI1 (G protein subunit alpha i1)
- HPGD (15-hydroxyprostaglandin dehydrogenase)
- CYP2C9 (cytochrome P450 family 2 subfamily C member 9)
- CYP1A2 (cytochrome P450 family 1 subfamily A member 2)
- VDR (vitamin D receptor)
- ATG4B (autophagy related 4B cysteine peptidase)
- SLC12A5 (solute carrier family 12 member 5)
- RGS12 (regulator of G protein signaling 12)
- PPARG (peroxisome proliferator activated receptor gamma)
- SP3 (Sp3 transcription factor)
- PPARD (peroxisome proliferator activated receptor delta)
- HIF1A (hypoxia inducible factor 1 subunit alpha)
- DAND5 (DAN domain BMP antagonist family member 5)
- CASP3 (caspase 3)
- EHMT2 (euchromatic histone lysine methyltransferase 2)
